# dusp14

Organism: Homo sapiens
Source: Harmonizome dataset GeneRIF Biological Term Annotations
Set type: biological term
Association: gene-biological term associations from literature-supported statements describing functions of genes
Measurement: association by literature curation

dual specificity phosphatase 14. Dual-specificity phosphatases (DUSPs) constitute a large heterogeneous subgroup of the type I cysteine-based protein-tyrosine phosphatase superfamily. DUSPs are characterized by their ability to dephosphorylate both tyrosine and serine/threonine residues. They have been implicated as major modulators of critical signaling pathways. DUSP14 contains the consensus DUSP C-terminal catalytic domain but lacks the N-terminal CH2 domain found in the MKP (mitogen-activated protein kinase phosphatase) class of DUSPs (see MIM 600714) (summary by Patterson et al., 2009 [PubMed 19228121]).[supplied by OMIM, Dec 2009] (NCBI Entrez Gene Database, 11072)

Genes (4):
DUSP14, IL1B, MAP3K7, TNF
